Gene set: MP_ABNORMAL_MAXILLARY_PROMINENCE_MORPHOLOGY
Species: Mus musculus
Database: MSigDB 2026.2.Mm, Mammalian Phenotype Ontology
Description: any structural anomaly of the paired dorsal prominences formed by bifurcation of the first pharyngeal arches in the embryo that unite with the ipsilateral medial nasal process to form the upper jaw
Exact source: MP:0010940

Members (14):
- Aldh1a2 (aldehyde dehydrogenase family 1, subfamily A2)
- Ctnnb1 (catenin beta 1)
- Dync2i1 (dynein 2 intermediate chain 1)
- Fuz (fuzzy planar cell polarity protein)
- Hhat (hedgehog acyltransferase)
- Mthfd1l (methylenetetrahydrofolate dehydrogenase (NADP+ dependent) 1-like)
- Nubp2 (nucleotide binding protein 2)
- Otx2 (orthodenticle homeobox 2)
- Pibf1 (progesterone immunomodulatory binding factor 1)
- Ptch1 (patched 1)
- Rdh10 (retinol dehydrogenase 10 (all-trans))
- Sp8 (trans-acting transcription factor 8)
- Tcof1 (treacle ribosome biogenesis factor 1)
- Tfap2a (transcription factor AP-2, alpha)
